Organism: Xenopus laevis
Source: Gene Ontology annotations
Aspect: biological process
Evidence codes: IMP mutant phenotype

Genes annotated directly (1):
- cirbp.L (cold inducible RNA binding protein L homeolog): acts upstream of or within, IMP PMID:11018519

Further genes annotated to more specific terms (2):
lhx1.L, pax8.L

GO term: kidney field specification
The process that results in the delineation of regions of the embryo into the area in which the kidney rudiment will develop.
Identifier: GO:0072004
Parent terms: is a specification of animal organ identity; part of kidney rudiment formation
Child terms with annotated genes: pronephric field specification (2)
